# L-glutamate import

Organism: Gallus gallus
Source: Gene Ontology annotations
Aspect: biological process
Evidence codes: IEA electronic annotation

The directed movement of L-glutamate, the L-enantiomer of the anion of 2-aminopentanedioic acid, into a cell or organelle.

Genes annotated directly (3):
- SLC1A1 (solute carrier family 1 member 1): involved in, IEA
- SLC1A3 (solute carrier family 1 member 3): involved in, IEA
- VPS54 (VPS54 subunit of GARP complex): involved in, IEA

Further genes annotated to more specific terms (13):
- SLC25A22 (solute carrier family 25 member 22)
- SLC38A6 (solute carrier family 38 member 6)
- SLC1A2 (solute carrier family 1 member 2)
- TTYH3 (tweety family member 3)
- LOC428322 (excitatory amino acid transporter 5-like)
- SLC17A8 (solute carrier family 17 member 8)
- ARL6IP5 (ADP ribosylation factor like GTPase 6 interacting protein 5)
- SLC7A11 (solute carrier family 7 member 11)
- SLC25A12 (solute carrier family 25 member 12)
- SLC3A1 (solute carrier family 3 member 1)
- SLC1A4 (solute carrier family 1 member 4)
- SLC1A7 (solute carrier family 1 member 7)
- SLC1A6 (solute carrier family 1 (high affinity aspartate/glutamate transporter), member 6)

Identifier: GO:0051938
Synonyms: L-glutamate uptake
Parent terms: is a dicarboxylic acid transport; is a acidic amino acid transport; is a L-amino acid transport
Child terms with annotated genes: L-glutamate transmembrane transport (15)
